# HMGN3 (part 2 of 4)

Organism: Homo sapiens
Source: Harmonizome dataset ENCODE Transcription Factor Targets
Set type: transcription factor
Association: target gene-transcription factor associations by binding of transcription factor near transcription start site of gene
Measurement: transcription factor DNA-binding by ChIP-seq

high mobility group nucleosomal binding domain 3. Thyroid hormone receptors are hormone-dependent transcription factors that regulate expression of a variety of specific target genes. The protein encoded by this gene binds thyroid hormone receptor beta, but only in the presence of thyroid hormone. The encoded protein, a member of the HMGN protein family, is thought to reduce the compactness of the chromatin fiber in nucleosomes, thereby enhancing transcription from chromatin templates. Alternatively spliced transcript variants encoding different isoforms have been found for this gene. [provided by RefSeq, Jan 2011] (NCBI Entrez Gene Database, 9324)

Genes, continued:
DNASE1L2, DNASE2, DND1, DNER, DNLZ, DNM1, DNM1L, DNM2, DNM3, DNMBP, DNMT1, DNMT3A, DNMT3B, DNPEP, DNPH1, DNTTIP1, DOC2A, DOC2GP, DOCK11, DOCK2, DOCK3, DOCK4, DOCK5, DOCK6, DOCK7,
DOCK8, DOCK8-AS1, DOCK9, DOHH, DOK1, DOK2, DOK3, DOK4, DOLK, DOLPP1, DONSON, DOP1A, DORIP1, DOT1L, DPAGT1, DPCD, DPF1, DPF2, DPF3, DPH1, DPH2, DPH3, DPH5, DPH6, DPH7,
DPM1, DPM2, DPM3, DPP3, DPP7, DPP8, DPP9, DPY19L1, DPY19L2P3, DPY19L3, DPY19L4, DPY30, DPYD, DPYSL2, DPYSL4, DPYSL5, DR1, DRAM1, DRAM2, DRAP1, DRAXIN, DRC1, DRC10, DRC3, DRC5,
DRC7, DRC8, DRC9, DRD1, DRD2, DRG1, DRG2, DROSHA, DSC2, DSCC1, DSCR9, DSE, DSEL, DSG2, DSN1, DSP, DSTN, DSTYK, DTD1, DTD2, DTL, DTNB, DTNBP1, DTWD1, DTWD2,
DTX3L, DTX4, DTYMK, DUOX2, DUOXA2, DUS1L, DUS2, DUS3L, DUS4L, DUSP1, DUSP10, DUSP11, DUSP12, DUSP13B, DUSP14, DUSP15, DUSP16, DUSP18, DUSP19, DUSP2, DUSP21, DUSP22, DUSP23, DUSP26, DUSP28,
DUSP3, DUSP4, DUSP5, DUSP7, DUSP8, DUSP9, DUT, DVL1, DVL2, DVL3, DXO, DYDC1, DYDC2, DYM, DYNC1H1, DYNC1I1, DYNC1I2, DYNC1LI1, DYNC1LI2, DYNC2H1, DYNC2LI1, DYNLL1, DYNLL2, DYNLRB1, DYNLRB2,
DYNLT1, DYNLT2, DYNLT2B, DYNLT3, DYNLT4, DYRK1A, DYRK1B, DYRK2, DYRK3, DYSF, DZANK1, DZIP1L, DZIP3, E2F1, E2F2, E2F3, E2F4, E2F5, E2F6, E2F7, E2F8, E4F1, EAF1, EAF2, EAPP,
EARS2, EBAG9, EBF1, EBF2, EBF4, EBI3, EBNA1BP2, EBP, EBPL, ECD, ECE1, ECE2, ECH1, ECHDC1, ECHDC3, ECI1, ECI2, ECPAS, ECSIT, ECT2L, EDA, EDARADD, EDC3, EDC4, EDEM1,
EDEM2, EDEM3, EDF1, EDN1, EDRF1, EEA1, EED, EEF1A1, EEF1A2, EEF1AKMT1, EEF1AKMT2, EEF1AKMT3, EEF1B2, EEF1D, EEF1DP3, EEF1E1, EEF1E1-BLOC1S5, EEF1G, EEF2, EEF2K, EEFSEC, EEIG1, EEIG2, EEPD1, EFCAB10,
EFCAB11, EFCAB12, EFCAB13, EFCAB14, EFCAB7, EFEMP2, EFHC1, EFHC2, EFHD1, EFHD2, EFL1, EFNA1, EFNA3, EFNA4, EFNB1, EFNB2, EFR3A, EFR3B, EFTUD2, EGFEM1P, EGFL7, EGFLAM, EGLN2, EGLN3, EGR1,
EGR2, EGR3, EGR4, EHBP1L1, EHD1, EHD2, EHD3, EHD4, EHHADH, EHMT1, EI24, EID1, EID2, EID2B, EIF1, EIF1AD, EIF1AX, EIF1B, EIF2A, EIF2AK1, EIF2AK2, EIF2AK3, EIF2AK4, EIF2B1, EIF2B2,
EIF2B3, EIF2B4, EIF2B5, EIF2D, EIF2S1, EIF2S2, EIF2S3, EIF3A, EIF3B, EIF3D, EIF3E, EIF3F, EIF3G, EIF3I, EIF3J, EIF3K, EIF3L, EIF3M, EIF4A1, EIF4A2, EIF4A3, EIF4B, EIF4E, EIF4E1B, EIF4E2,
EIF4EBP1, EIF4EBP2, EIF4EBP3, EIF4ENIF1, EIF4G1, EIF4G2, EIF4G3, EIF4H, EIF5, EIF5A, EIF5A2, EIF5B, EIF6, ELAC1, ELAC2, ELANE, ELAPOR1, ELAPOR2, ELAVL1, ELAVL3, ELF1, ELF3, ELF4, ELF5, ELK1,
ELK3, ELK4, ELL, ELL2, ELL3, ELMO1, ELMO2, ELMO3, ELMOD1, ELMOD2, ELMOD3, ELN, ELOA, ELOB, ELOC, ELOF1, ELOVL1, ELOVL2, ELOVL3, ELOVL5, ELOVL6, ELOVL7, ELP1, ELP2, ELP3,
ELP4, ELP5, ELP6, EMC1, EMC10, EMC2, EMC3, EMC4, EMC6, EMC7, EMC8, EMC9, EMD, EME1, EME2, EMG1, EMID1, EMILIN1, EMILIN2, EML1, EML2, EML3, EML4, EML5, EML6,
EMP2, EMP3, EMSY, EMX1, EMX2OS, EN1, EN2, ENAH, ENC1, ENDOD1, ENDOG, ENDOV, ENGASE, ENHO, ENKD1, ENKUR, ENO1, ENO1-AS1, ENO2, ENO3, ENOPH1, ENOSF1, ENOX2, ENPP1, ENPP4,
ENSA, ENTPD2, ENTPD3, ENTPD3-AS1, ENTPD4, ENTPD5, ENTPD6, ENTPD7, ENTPD8, ENTR1, ENTREP3, ENY2, EOGT, EOLA1, EOLA2, EP300, EP400, EP400P1, EPAS1, EPB41, EPB41L2, EPB41L3, EPB41L4A, EPB41L4A-AS1, EPB41L4B,
EPB41L5, EPB42, EPC1, EPC2, EPCAM, EPCIP-AS1, EPDR1, EPG5, EPHA10, EPHA2, EPHB1, EPHB2, EPHB3, EPHB4, EPHB6, EPHX1, EPHX2, EPHX3, EPM2A, EPM2AIP1, EPN1, EPN2, EPOP, EPOR, EPPK1,
EPRS1, EPS15, EPS15L1, EPS8L2, ERAL1, ERAP1, ERAP2, ERBB2, ERBB3, ERBIN, ERC1, ERCC1, ERCC2, ERCC3, ERCC4, ERCC5, ERCC6, ERCC6L, ERCC6L2, ERCC6L2-AS1, ERCC8, EREG, ERF, ERG28, ERGIC1,
ERGIC3, ERH, ERI1, ERI2, ERI3, ERICH1, ERICH5, ERICH6, ERLEC1, ERLIN1, ERLIN2, ERMAP, ERMARD, ERMP1, ERN1, ERN2, ERO1A, ERO1B, ERP29, ERP44, ERRFI1, ERV3-1, ERVK13-1, ERVMER34-1, ESAM,
ESCO1, ESCO2, ESD, ESF1, ESPL1, ESPN, ESPNL, ESPNP, ESR2, ESRP1, ESRP2, ESRRA, ESS2, ESYT1, ESYT2, ETAA1, ETF1, ETFA, ETFB, ETFDH, ETFRF1, ETHE1, ETNK1, ETNK2, ETNPPL,
ETS2, ETV1, ETV2, ETV3, ETV4, ETV5, ETV6, EVA1B, EVA1C, EVC, EVC2, EVI5L, EVX2, EWSR1, EXD1, EXD2, EXD3, EXO1, EXO5, EXOC1, EXOC2, EXOC3, EXOC3-AS1, EXOC3L4, EXOC5,
EXOC6B, EXOC7, EXOC8, EXOG, EXOSC1, EXOSC10, EXOSC3, EXOSC4, EXOSC5, EXOSC6, EXOSC7, EXOSC8, EXOSC9, EXPH5, EXT1, EXT2, EXTL2, EXTL3, EYA3, EZH1, EZH2, EZR, F10, F11R, F2R,
F2RL1, F2RL3, F3, FA2H, FAAP100, FAAP20, FAAP24, FABP5, FABP5P3, FABP6, FADD, FADS1, FADS2, FADS3, FADS6, FAF1, FAF2, FAH, FAHD1, FAHD2A, FAIM, FAM110A, FAM111A, FAM114A1, FAM114A2,
FAM117A, FAM117B, FAM120A, FAM120AOS, FAM120B, FAM124A, FAM124B, FAM131A, FAM131C, FAM133B, FAM135A, FAM13B, FAM149B1, FAM161A, FAM161B, FAM162A, FAM162B, FAM167A, FAM167B, FAM168A, FAM168B, FAM171A1, FAM171A2, FAM171B, FAM174A,
FAM174C, FAM177A1, FAM181B, FAM193B, FAM199X, FAM204A, FAM20A, FAM20B, FAM216A, FAM217B, FAM218A, FAM219A, FAM219B, FAM220A, FAM221B, FAM222A, FAM222B, FAM227B, FAM228A, FAM229B, FAM234A, FAM234B, FAM241A, FAM241B, FAM24B,
FAM24B-CUZD1, FAM32A, FAM3A, FAM3C, FAM43A, FAM43B, FAM47E, FAM47E-STBD1, FAM50A, FAM50B, FAM53A, FAM53B, FAM53C, FAM76A, FAM76B, FAM78A, FAM78B, FAM81A, FAM86C1P, FAM86EP, FAM89A, FAM89B, FAM8A1, FAM91A1, FAN1,
FANCA, FANCB, FANCC, FANCD2, FANCE, FANCF, FANCG, FANCI, FANCL, FANCM, FANK1, FAR1, FARP1, FARP2, FARS2, FARSA, FARSB, FAS, FAS-AS1, FASN, FASTK, FASTKD1, FASTKD2, FASTKD3, FASTKD4,
FASTKD5, FAT1, FAT4, FAU, FAXC, FBF1, FBH1, FBL, FBLN2, FBN3, FBXL12, FBXL13, FBXL14, FBXL15, FBXL16, FBXL17, FBXL18, FBXL19, FBXL19-AS1, FBXL2, FBXL20, FBXL3, FBXL4, FBXL5, FBXL6,
FBXL8, FBXL9P, FBXO11, FBXO15, FBXO17, FBXO2, FBXO21, FBXO22, FBXO24, FBXO25, FBXO27, FBXO28, FBXO3, FBXO30, FBXO31, FBXO32, FBXO33, FBXO34, FBXO36, FBXO38, FBXO4, FBXO42, FBXO44, FBXO45, FBXO46,
FBXO48, FBXO5, FBXO6, FBXO7, FBXO8, FBXO9, FBXW11, FBXW2, FBXW4, FBXW4P1, FBXW5, FBXW7, FBXW8, FBXW9, FCF1, FCGRT, FCHO1, FCHO2, FCHSD1, FCHSD2, FCRLB, FCSK, FDFT1, FDPS, FDX1,
FDX2, FDXACB1, FDXR, FECH, FEM1A, FEM1B, FEM1C, FEN1, FER, FER1L4, FERMT2, FERMT3, FES, FEV, FEZ1, FEZ2, FFAR1, FGD1, FGD6, FGF11, FGF13, FGF14-IT1, FGF17, FGF18, FGF19,
FGF2, FGF22, FGF5, FGF8, FGF9, FGFBP3, FGFR1, FGFR1OP2, FGFR2, FGFR3, FGFR4, FGFRL1, FGGY, FGR, FH, FHAD1, FHIP1A, FHIP1B, FHIP2A, FHIP2B, FHIT, FHL1, FHL3, FHOD1, FHOD3,
FIBCD1, FIBP, FICD, FIG4, FIGNL1, FIMP1, FIP1L1, FIRRM, FIS1, FITM2, FIZ1, FJX1, FKBP10, FKBP14, FKBP15, FKBP1A, FKBP1A-SDCBP2, FKBP1B, FKBP2, FKBP3, FKBP4, FKBP5, FKBP7, FKBP8, FKBP9,
FKBPL, FKRP, FKTN, FLCN, FLII, FLJ13224, FLJ21408, FLJ22184, FLJ23867, FLJ30679, FLJ33534, FLJ36777, FLJ37035, FLJ42351, FLJ44511, FLNA, FLNB, FLNC, FLOT2, FLT3LG, FLVCR1, FLVCR1-DT, FLVCR2, FLYWCH1, FLYWCH2,
FMC1, FMNL1, FMNL2, FMNL3, FMR1, FN1, FN3K, FN3KRP, FNBP1, FNBP1L, FNBP4, FNDC1, FNDC11, FNDC3A, FNDC3B, FNDC4, FNDC5, FNDC8, FNIP1, FNIP2, FNTA, FNTB, FOS, FOSB, FOSL1,
FOSL2, FOXA1, FOXA2, FOXA3, FOXB1, FOXD1, FOXD2, FOXD3, FOXE1, FOXE3, FOXG1, FOXH1, FOXJ1, FOXJ2, FOXJ3, FOXK1, FOXK2, FOXL2, FOXL2NB, FOXM1, FOXN1, FOXN2, FOXN4, FOXO1, FOXO3,
FOXO4, FOXP1, FOXP4, FOXRED1, FOXRED2, FPGS, FPGT, FPGT-TNNI3K, FPR3, FRA10AC1, FRAS1, FRAT1, FRAT2, FREM3, FREY1, FRG1, FRG1BP, FRMD5, FRMD6-AS1, FRMD8, FRMPD1, FRS2, FRS3, FRY, FRYL,
FRZB, FSAF1, FSCN1, FSD1, FSD1L, FSIP1, FSIP2, FST, FSTL3, FSTL4, FTCD, FTCDNL1, FTH1, FTL, FTO, FTSJ1, FTSJ3, FTX, FUBP1, FUBP3, FUCA1, FUCA2, FUNDC1, FUNDC2, FURIN,
FUS, FUT2BP, FUT4, FUT8, FUZ, FXN, FXR1, FXR2, FXYD2, FXYD4, FXYD5, FXYD7, FYCO1, FYN, FYRD1, FYTTD1, FZD1, FZD10, FZD2, FZD3, FZD4, FZD5, FZD7, FZD8, FZD9,
FZR1, G0S2, G2E3, G3BP1, G3BP2, G6PC3, G6PD, GAA, GAB1, GAB2, GAB3, GABARAP, GABARAPL1, GABARAPL2, GABBR2, GABPA, GABPB1, GABPB1-IT1, GABPB2, GABRA5, GABRE, GABRQ, GAD1, GAD2, GADD45A,
GADD45B, GADD45G, GADD45GIP1, GAK, GAL, GAL3ST4, GALC, GALE, GALK1, GALK2, GALM, GALNS, GALNT10, GALNT11, GALNT12, GALNT16, GALNT18, GALNT2, GALNT4, GALNT5, GALNT6, GALNT7, GALT, GAMT, GAN,
GANAB, GANC, GAPDH, GAPDHS, GAPVD1, GAR1, GAREM1, GAREM2, GARIN5A, GARRE1, GARS1, GART, GAS2L1, GAS2L3, GAS5, GAS6, GATA1, GATA2, GATA3, GATA4, GATA5, GATA6, GATAD1, GATAD2A, GATAD2B,
GATB, GATC, GATD1, GATD3, GBA1, GBA1LP, GBA2, GBE1, GBF1, GBGT1, GBX1, GBX2, GCA, GCAT, GCC1, GCC2, GCDH, GCFC2, GCH1, GCHFR, GCKR, GCLC, GCLM, GCN1, GCOM1,
GCSH, GDAP1, GDAP2, GDE1, GDF1, GDF11, GDF15, GDF2, GDF6, GDF9, GDI1, GDI2, GDPD1, GDPD3, GDPD5, GDPGP1, GEM, GEMIN4, GEMIN5, GEMIN7, GEMIN8, GEMIN8P4, GEN1, GET3, GET4,
GFER, GFI1, GFI1B, GFM1, GFM2, GFOD1, GFOD2, GFPT1, GFPT2, GFRA3, GGA1, GGA2, GGA3, GGACT, GGCT, GGCX, GGH, GGN, GGNBP1, GGNBP2, GGPS1, GGT6, GGT7, GHDC, GHITM,
GID4, GID8, GIGYF2, GIMAP8, GIN1, GINM1, GINS1, GINS2, GINS3, GINS4, GIPC1, GIPC3, GIPR, GIT1, GIT2, GJA3, GJA4, GJC1, GJC2, GJC3, GJD2, GJD3, GK, GK2, GK5,
GKAP1, GLA, GLB1, GLB1L, GLB1L2, GLCCI1, GLCE, GLE1, GLG1, GLI1, GLI3, GLI4, GLIPR2, GLIS2, GLMN, GLO1, GLOD4, GLRA3, GLRB, GLRX2, GLRX3, GLRX5, GLS, GLS2, GLT1D1,
GLT8D1, GLTP, GLTPD2, GLUD1, GLUD2, GLUL, GLYCTK, GLYR1, GM2A, GMCL1, GMDS, GMEB1, GMEB2, GMFB, GMIP, GMNN, GMPPA, GMPPB, GMPR, GMPS, GNA11, GNA12, GNA13, GNA15, GNAI2,
GNAI3, GNAL, GNAO1, GNAO1-AS1, GNAQ, GNAS, GNAS-AS1, GNAZ, GNB1, GNB1L, GNB2, GNB4, GNG10, GNG11, GNG12, GNG13, GNG3, GNG5, GNG7, GNG8, GNL2, GNL3, GNL3L, GNMT, GNPAT,
GNPDA1, GNPDA2, GNPNAT1, GNPTAB, GNPTG, GNRHR2, GNS, GOLGA1, GOLGA2, GOLGA4, GOLGA5, GOLGA7, GOLGA7B, GOLGA8A, GOLGA8B, GOLGB1, GOLIM4, GOLM2, GOLPH3, GOLT1A, GON4L, GON7, GOPC, GORAB, GORASP1,
GORASP2, GOSR1, GOSR2, GOT1, GOT2, GP1BB, GP5, GP6, GPAA1, GPALPP1, GPAM, GPAT3, GPAT4, GPATCH1, GPATCH11, GPATCH2L, GPATCH3, GPATCH8, GPBP1, GPBP1L1, GPC1, GPC2, GPC5, GPC6, GPCPD1,
GPD1L, GPD2, GPER1, GPHN, GPI, GPKOW, GPN1, GPN2, GPN3, GPNMB, GPR107, GPR108, GPR12, GPR137, GPR137C, GPR142, GPR146, GPR148, GPR152, GPR153, GPR155, GPR157, GPR158, GPR160, GPR161,
GPR162, GPR176, GPR180, GPR19, GPR25, GPR3, GPR31, GPR35, GPR37, GPR37L1, GPR39, GPR45, GPR63, GPR68, GPR75, GPR75-ASB3, GPR78, GPR85, GPR88, GPRASP2, GPRC5A, GPRC5B, GPRC5C, GPRIN1, GPRIN2,
GPS1, GPS2, GPSM1, GPSM2, GPT, GPT2, GPX4, GRAMD1A, GRAMD1C, GRAMD2A, GRAMD4, GRB10, GRB14, GRB2, GRB7, GREM2, GRHL1, GRHPR, GRID1, GRIK1, GRIK3, GRIN1, GRIN2A, GRIN2C, GRIN2D,
GRIN3B, GRINA, GRIPAP1, GRK2, GRK3, GRK4, GRK5, GRK6, GRM8, GRN, GRPEL1, GRPEL2, GRSF1, GRTP1, GRWD1, GSAP, GSDMD, GSDME, GSE1, GSG1L, GSK3A, GSK3B, GSN, GSPT1, GSR,
GSS, GSTA4, GSTCD, GSTK1, GSTM2, GSTM3, GSTM4, GSTO1, GSTO2, GSTP1, GSTT1, GSTZ1, GTF2A1, GTF2A2, GTF2B, GTF2E1, GTF2E2, GTF2F1, GTF2F2, GTF2H1, GTF2H3, GTF2H5, GTF2I, GTF2IRD1, GTF2IRD2B,
GTF3A, GTF3C1, GTF3C2, GTF3C3, GTF3C4, GTF3C5, GTF3C6, GTPBP1, GTPBP10, GTPBP2, GTPBP3, GTPBP4, GTPBP8, GTSE1, GTSE1-DT, GTSF1, GUCA2B, GUCD1, GUCY1A2, GUF1, GUK1, GULP1, GUSB, GUSBP1, GUSBP11,
GUSBP2, GUSBP4, GXYLT1, GXYLT2, GYG1, GYG2, GYPB, GYPC, GYS1, GZMM, H1-0, H1-10, H1-10-AS1, H1-2, H1-4, H1-5, H1-7, H1-8, H19, H2AC11, H2AC12, H2AC13, H2AC14, H2AC15, H2AC17,
H2AC20, H2AC21, H2AC25, H2AC4, H2AC6, H2AC7, H2AC8, H2AX, H2AZ1, H2AZ2, H2BC10, H2BC11, H2BC12, H2BC13, H2BC15, H2BC17, H2BC21, H2BC26, H2BC3, H2BC4, H2BC5, H2BC7, H2BC8, H2BC9, H3-3A,
H3-3B, H3-4, H3C1, H3C10, H3C12, H3C2, H3C3, H3C4, H3C7, H3C8, H3P6, H4C1, H4C2, H4C3, H4C4, H4C5, H4C8, H4C9, H6PD, HABP4, HACD1, HACD2, HACD3, HACE1, HACL1,
HACL2, HADH, HADHA, HADHB, HAGH, HAGHL, HAMP, HAND2, HAND2-AS1, HAP1, HAPLN3, HAPLN4, HAPSTR1, HARBI1, HARS1, HARS2, HAS3, HASPIN, HAT1, HAUS1, HAUS2, HAUS3, HAUS4, HAUS5, HAUS7,
HAUS8, HAX1, HBBP1, HBD, HBEGF, HBP1, HBQ1, HBS1L, HBZ, HCCS, HCFC1, HCFC1R1, HCFC2, HCG11, HCG18, HCG25, HCN2, HCN3, HCRT, HCRTR1, HCST, HDAC1, HDAC10, HDAC11, HDAC2,
HDAC3, HDAC4, HDAC5, HDAC6, HDAC7, HDAC9, HDDC2, HDDC3, HDGF, HDGFL2, HDGFL3, HDHD2, HDHD3, HDHD5-AS1, HDIP1, HDLBP, HEATR1, HEATR3, HEATR5A, HEATR5B, HEATR6, HEBP1, HEBP2, HECA, HECTD1,
HECTD2, HECTD3, HECTD4, HECW1, HECW2, HEG1, HELB, HELLS, HELQ, HELZ, HELZ2, HEMGN, HEMK1, HEMK2, HEPH, HERC1, HERC3, HERC4, HERC6, HERPUD1, HERPUD2, HES1, HES2, HES3, HES4,
HES5, HES6, HES7, HEXA, HEXA-AS1, HEXB, HEXD, HEXIM1, HEXIM2, HEY1, HEY2, HEYL, HFE, HFM1, HGC6.3, HGFAC, HGS, HGSNAT, HHAT, HHEX, HIBADH, HIBCH, HIC1, HIC2, HID1,
HIF1A, HIF1AN, HIGD1A, HIGD2A, HIGD2B, HILPDA, HINFP, HINT1, HINT2, HINT3, HIP1, HIP1R, HIPK1, HIPK2, HIPK3, HIPK4, HIRA, HIRIP3, HIVEP1, HIVEP2, HJURP, HK2, HLA-E, HLCS, HLF,
HLTF, HLX, HM13, HMBOX1, HMBS, HMCES, HMCN1, HMG20A, HMG20B, HMGA1, HMGA1P7, HMGB1, HMGB2, HMGB3, HMGCL, HMGCR, HMGCS1, HMGN1, HMGN2, HMGN3, HMGN4, HMGXB3, HMGXB4, HMMR, HMOX2,
HMX3, HNMT, HNRNPA0, HNRNPA1, HNRNPA1L2, HNRNPA1P10, HNRNPA2B1, HNRNPA3, HNRNPAB, HNRNPC, HNRNPD, HNRNPDL, HNRNPF, HNRNPH1, HNRNPH2, HNRNPH3, HNRNPK, HNRNPL, HNRNPLL, HNRNPM, HNRNPR, HNRNPU, HNRNPUL1, HNRNPUL2, HNRNPUL2-BSCL2,
HOATZ, HOMER1, HOMER3, HOMEZ, HOOK2, HOOK3, HOTTIP, HOXA10, HOXA10-HOXA9, HOXA13, HOXA9, HOXB2, HOXB4, HOXB5, HOXB6, HOXB7, HOXB9, HOXC10, HOXC13, HOXC4, HOXC5, HOXC6, HOXC9, HOXD10, HOXD11,
HOXD12, HOXD4, HOXD8, HOXD9, HP1BP3, HPCA, HPCAL1, HPCAL4, HPD, HPDL, HPF1, HPGD, HPN, HPRT1, HPS1, HPS3, HPS4, HPS5, HPS6, HPSE, HR, HRAS, HRC, HRH3, HRK,
HROB, HS1BP3, HS2ST1, HS3ST2, HS3ST3A1, HS3ST3B1, HS6ST1, HS6ST3, HSBP1, HSCB, HSD11B1L, HSD11B2, HSD17B1, HSD17B10, HSD17B11, HSD17B12, HSD17B4, HSD3B7, HSDL1, HSDL2, HSF1, HSF2, HSF2BP, HSF4, HSF5,
HSP90AA1, HSP90AB1, HSP90B1, HSPA12A, HSPA13, HSPA14, HSPA1L, HSPA4, HSPA4L, HSPA5, HSPA6, HSPA8, HSPA9, HSPB1, HSPB2, HSPB2-C11orf52, HSPB6, HSPB7, HSPB9, HSPBAP1, HSPBP1, HSPD1, HSPE1, HSPE1-MOB4, HSPG2,
HSPH1, HTATIP2, HTATSF1, HTR1A, HTR5A, HTR6, HTR7, HTR7P1, HTRA2, HTT, HTT-AS, HUNK, HUS1, HUWE1, HVCN1, HYAL2, HYAL3, HYCC1, HYCC2, HYI, HYKK, HYMAI, HYOU1, HYPK, IAH1,
IARS1, IARS2, IBA57, IBTK, ICA1, ICA1L, ICAM1, ICAM4, ICAM5, ICE1, ICE2, ICMT, ICOSLG, ID1, ID2, ID3, IDE, IDH1, IDH2, IDH3A, IDH3B, IDH3G, IDI1, IDI2-AS1, IDNK,
IDS, IDUA, IER2, IER3, IER3IP1, IER5, IER5L, IFFO2, IFI27L1, IFI30, IFIH1, IFIT5, IFITM1, IFITM5, IFNAR1, IFNAR2, IFNGR1, IFNGR2, IFRD2, IFT122, IFT140, IFT172, IFT20, IFT22, IFT25,
IFT38, IFT43, IFT46, IFT52, IFT57, IFT74, IFT80, IFT81, IFT88, IFTAP, IGBP1, IGDCC4, IGF1R, IGF2BP1, IGF2BP2, IGF2BP3, IGF2R, IGFBP4, IGFBP6, IGFBPL1, IGFLR1, IGHMBP2, IGLL5, IGSF3, IGSF8,
IGSF9, IK, IKBIP, IKBKB, IKBKE, IKBKG, IKZF1, IKZF2, IKZF3, IKZF4, IKZF5, IL10RA, IL10RB, IL11, IL11RA, IL12A, IL12B, IL13, IL13RA1, IL15, IL15RA, IL17B, IL17D, IL17RA, IL17RB,
IL17RC, IL17RD, IL17RE, IL20RA, IL27, IL27RA, IL36B, IL4, IL40, IL4I1, IL4R, IL6, IL6R, IL6ST, ILDR2, ILF3, ILK, ILKAP, ILRUN, IMMP1L, IMMP2L, IMMT, IMP3, IMP4, IMPA1,
IMPA2, IMPACT, IMPDH1, IMPDH2, INAFM1, INAVA, INCA1, INCENP, INF2, ING1, ING2, ING3, ING5, INGX, INHA, INHBB, INHBE, INIP, INKA1, INKA2, INO80, INO80B, INO80B-WBP1, INO80C, INO80D,
INO80E, INPP4A, INPP5A, INPP5B, INPP5D, INPP5E, INPP5F, INPP5K, INPPL1, INSIG1, INSIG2, INSM2, INSR, INSRR, INSYN1, INTS1, INTS10, INTS11, INTS12, INTS13, INTS15, INTS2, INTS3, INTS4, INTS5,
INTS6, INTS6L, INTS7, INTS8, INTS9, INVS, IP6K1, IP6K2, IPMK, IPO11, IPO13, IPO4, IPO7, IPO8, IPO9, IPPK, IQCB1, IQCC, IQCE, IQCH, IQCK, IQCN, IQGAP1, IQGAP2, IQGAP3,
IQSEC2, IQUB, IRAG1-AS1, IRAK1, IRAK1BP1, IRAK2, IRAK4, IREB2, IRF1, IRF2, IRF2BP1, IRF2BP2, IRF2BPL, IRF3, IRF4, IRF6, IRF7, IRF9, IRGQ, IRS1, IRS2, IRX1, IRX5, IRX6, ISCA1,
ISCA2, ISCU, ISG15, ISG20, ISG20L2, ISL1, ISL2, ISLR2, ISOC1, ISOC2, IST1, ISY1, ISY1-RAB43, ISYNA1, ITCH, ITFG1, ITFG2, ITGA1, ITGA2, ITGA3, ITGA5, ITGA6, ITGA9, ITGAV, ITGAX,
ITGB1, ITGB1BP1, ITGB3, ITGB3BP, ITGB4, ITGB5, ITGB8, ITIH5, ITM2A, ITM2B, ITM2C, ITPK1, ITPKA, ITPKC, ITPR1, ITPR2, ITPR3, ITPRID2, ITPRIPL1, ITPRIPL2, ITSN1, ITSN2, IVNS1ABP, IWS1, IZUMO1,
IZUMO4, JADE1, JADE2, JADE3, JAG1, JAG2, JAGN1, JAK1, JAK2, JARID2, JAZF1, JAZF1-AS1, JCAD, JDP2, JKAMP, JMJD1C, JMJD4, JMJD6, JMJD7, JMJD7-PLA2G4B, JMJD8, JMY, JOSD1, JOSD2, JPH1,
JPT1, JPT2, JPX, JRK, JRKL, JTB, JUN, JUNB, JUND, JUP, KANK1, KANK2, KANK3, KANSL1L, KANSL2, KANSL3, KARS1, KASH5, KAT2A, KAT2B, KAT5, KAT6A, KAT6B, KAT7, KAT8,
KATNA1, KATNAL1, KATNB1, KATNBL1, KATNIP, KAZALD1, KAZN, KBTBD11, KBTBD13, KBTBD2, KBTBD3, KBTBD4, KBTBD6, KBTBD7, KBTBD8, KCMF1, KCNA3, KCNA4, KCNA6, KCNA7, KCNAB2, KCNB1, KCNC3, KCNC4, KCNE3,
KCNF1, KCNG1, KCNG3, KCNG4, KCNH1, KCNH2, KCNH3, KCNH4, KCNH6, KCNH8, KCNJ11, KCNJ18, KCNJ2, KCNJ4, KCNJ5, KCNJ6, KCNJ8, KCNK1, KCNK12, KCNK13, KCNK15, KCNK5, KCNK7, KCNMB4, KCNN1,
KCNN2, KCNN3, KCNN4, KCNQ1OT1, KCNQ4, KCNQ5, KCNRG, KCNS1, KCNS2, KCNS3, KCNT1, KCTD10, KCTD11, KCTD12, KCTD13, KCTD15, KCTD16, KCTD17, KCTD18, KCTD19, KCTD2, KCTD20, KCTD21, KCTD3, KCTD5,
KCTD6, KCTD7, KCTD8, KCTD9, KDELR1, KDELR2, KDELR3, KDF1, KDM1A, KDM1B, KDM2A, KDM2B, KDM3A, KDM3B, KDM4A, KDM4B, KDM4C, KDM4D, KDM5A, KDM5B, KDM5C, KDM6A, KDM6B, KDM7A, KDM8,
KDR, KDSR, KEAP1, KEL, KGD4, KHDC1, KHDC1L, KHDC3L, KHDC4, KHDRBS1, KHDRBS3, KHK, KHNYN, KHSRP, KIAA0040, KIAA0232, KIAA0319, KIAA0319L, KIAA0513, KIAA0586, KIAA0753, KIAA0825, KIAA0930, KIAA1143, KIAA1191,
KIAA1328, KIAA1549, KIAA1586, KIAA1958, KIAA2013, KICS2, KIDINS220, KIF11, KIF12, KIF13A, KIF13B, KIF14, KIF15, KIF16B, KIF17, KIF18A, KIF18B, KIF19, KIF1B, KIF1C, KIF20A, KIF20B, KIF21A, KIF21B, KIF22,
KIF23, KIF24, KIF26B, KIF27, KIF2A, KIF2C, KIF3A, KIF3B, KIF3C, KIF4A, KIF5A, KIF5B, KIF5C, KIF7, KIF9, KIFAP3, KIFBP, KIFC2, KIFC3, KIN, KIRREL2, KISS1R, KIT, KIZ, KLC1,
KLC2, KLC3, KLC4, KLF1, KLF10, KLF11, KLF12, KLF13, KLF14, KLF15, KLF16, KLF2, KLF3, KLF4, KLF5, KLF6, KLF7, KLF9, KLHDC1, KLHDC10, KLHDC2, KLHDC3, KLHDC4, KLHDC7A, KLHDC7B,
KLHDC8B, KLHDC9, KLHL10, KLHL11, KLHL12, KLHL13, KLHL15, KLHL17, KLHL18, KLHL2, KLHL20, KLHL21, KLHL22, KLHL23, KLHL24, KLHL25, KLHL26, KLHL27, KLHL28, KLHL29, KLHL30, KLHL32, KLHL36, KLHL42, KLHL5,
KLHL7, KLHL8, KLK1, KLK10, KLK13, KLK4, KLK8, KLKP1, KLLN, KLRG2, KMT2A, KMT2C, KMT2D, KMT2E, KMT5A, KMT5B, KMT5C, KNDC1, KNL1, KNOP1, KNSTRN, KNTC1, KPNA1, KPNA2, KPNA3,
KPNA4, KPNA5, KPNA6, KPNB1, KPTN, KRABD3, KRAS, KRCC1, KREMEN1, KREMEN2, KRI1, KRIT1, KRT18, KRT19, KRT3, KRT8, KRTAP10-3, KRTAP5-5, KRTCAP2, KRTCAP3, KTI12, KTN1, KTN1-AS1, KXD1, KYAT1,
KYAT3, L1CAM, L2HGDH, L3HYPDH, L3MBTL1, L3MBTL2, L3MBTL3, LACTB, LACTB2, LAGE3, LAMA2, LAMA3, LAMA5, LAMB1, LAMB2, LAMC1, LAMC3, LAMP1, LAMP2, LAMP3, LAMTOR1, LAMTOR2, LAMTOR3, LAMTOR4, LAMTOR5,
LANCL1, LANCL2, LAP3, LAPTM4A, LAPTM4B, LAPTM5, LARGE1, LARGE2, LARP1B, LARP4, LARP7, LARS1, LARS2, LASP1, LATS1, LATS2, LBH, LBR, LBX2, LCA5, LCA5L, LCAT, LCLAT1, LCMT1, LCMT2,
LCN10, LCN15, LCN2, LCN6, LCN8, LCOR, LCORL, LCP1, LDAH, LDB1, LDHA, LDHB, LDLR, LDLRAD3, LDLRAD4, LDLRAP1, LEF1, LEFTY2, LEKR1, LEMD2, LEMD3, LENEP, LENG1, LENG8, LENG9,
LEO1, LEPR, LEPROT, LEPROTL1, LETM1, LETM2, LETMD1, LFNG, LGALS1, LGALS12, LGALS3, LGALS8-AS1, LGALSL, LGI3, LGI4, LGMN, LGR4, LHB, LHFPL2, LHFPL5, LHPP, LHX1, LHX2, LHX4, LHX6,
LIAS, LIAT1, LIF, LIG1, LIG3, LIG4, LIMA1, LIMD1, LIMD2, LIMK1, LIMK2, LIMS1, LIN28B, LIN37, LIN52, LIN54, LIN7B, LIN7C, LIN9, LINC00028, LINC00173, LINC00200, LINC00221, LINC00235, LINC00240,
LINC00265, LINC00273, LINC00299, LINC00324, LINC00336, LINC00339, LINC00466, LINC00467, LINC00471, LINC00482, LINC00523, LINC00526, LINC00574, LINC00596, LINC01011, LINC01194, LINC01465, LINC01547, LINC01558, LINC01600, LINC01621, LINC01816, LINC02693, LINC02716, LINC02870,
LINC02872, LINC02875, LINC02897, LINC02908, LINC02913, LINGO1, LINGO3, LINS1, LIPC, LIPG, LIPT1, LIPT2, LITAF, LIX1L, LKAAEAR1, LLGL1, LLGL2, LLPH, LMAN1, LMAN2, LMAN2L, LMBR1, LMBR1L, LMBRD1, LMBRD2,
LMCD1, LMF2, LMLN, LMNA, LMNB1, LMNB2, LMNTD2, LMO2, LMO4, LMOD1, LMTK2, LMTK3, LNP1, LNPEP, LNPK, LNX1, LNX2, LOC100128076, LOC100128164, LOC100128531, LOC100128593, LOC100129361, LOC100129518, LOC100129917, LOC100130093,
LOC100130417, LOC100130451, LOC100130691, LOC100130705, LOC100130950, LOC100130987, LOC100130992, LOC100131347, LOC100131564, LOC100131655, LOC100132215, LOC100132352, LOC100132356, LOC100132891, LOC100133315, LOC100134368, LOC100190940, LOC100192426, LOC100268168, LOC100270746, LOC100272217, LOC100287015, LOC100287036, LOC100287042, LOC100287846,
LOC100287944, LOC100288069, LOC100288181, LOC100288842, LOC100288846, LOC100289230, LOC100289361, LOC100289495, LOC100289511, LOC100294362, LOC100379224, LOC100499484, LOC100505549, LOC100505622, LOC100505666, LOC100505795, LOC100506023, LOC100506083, LOC100506207, LOC100506368, LOC100506469, LOC100506713, LOC100506746, LOC100506804, LOC100506844,
LOC100507053, LOC100507194, LOC100507217, LOC100507250, LOC100507346, LOC100507373, LOC100507377, LOC100507462, LOC100507501, LOC100507557, LOC100507564, LOC100507634, LOC100533997, LOC100630918, LOC113230, LOC143666, LOC145783, LOC148413, LOC148696, LOC148709, LOC150776, LOC151174, LOC153684, LOC155060, LOC200772,
LOC220729, LOC256880, LOC257396, LOC283335, LOC283731, LOC283856, LOC283922, LOC284023, LOC284080, LOC284648, LOC284837, LOC284865, LOC285626, LOC286059, LOC286190, LOC339807, LOC339874, LOC344967, LOC374443, LOC389247, LOC389332, LOC389705, LOC399815, LOC400548, LOC400927

Link: http://www.ncbi.nlm.nih.gov/gene/9324
